Organism: Mus musculus
Source: Alliance of Genome Resources disease annotations
Evidence codes: IEA electronic annotation

Associated genes (1):
- Alkbh8 (alkB homolog 8, tRNA methyltransferase): implicated via orthology, IEA based on ALKBH8 (Hsa)

Disease: autosomal recessive intellectual developmental disorder 71
An autosomal recessive intellectual developmental disorder that has material basis in homozygous mutation in the ALKBH8 gene on chromosome 11q22.
Identifier: DOID:0081232
Synonyms: ALKBH8-RELATED CONDITION; autosomal recessive mental retardation 71; MRT71
Parent terms: is a autosomal recessive intellectual developmental disorder
